Disease: arteriosclerosis
Species: Caenorhabditis elegans
Database: Alliance of Genome Resources disease annotations
Description: An artery disease that is characterized by a thickening and hardening of arterial walls in the arteries.
Identifier: DOID:2349
Synonyms: arterioscleroses; ARTERIOSCLEROSIS DISORDER; arteriosclerotic vascular disease
Parent terms: is a artery disease; is a Arterial Occlusive Diseases
Child terms with annotated genes: Schimke immuno-osseous dysplasia (1); intracranial arteriosclerosis (33); arteriosclerotic cardiovascular disease (70); coronary artery disease (371); intermittent claudication (4)
Further genes annotated only to more specific terms: 380
Evidence codes: IEA electronic annotation

Associated genes (75):
- abch-1 (ABC transporter domain-containing protein): implicated via orthology, IEA based on ABCG5 (Hsa)
- abcx-1 (ABC transporter family G domain-containing protein): implicated via orthology, IEA based on ABCG8 (Hsa)
- alh-4 (Aldehyde dehydrogenase): implicated via orthology, IEA based on ALDH3A1 (Hsa)
- alh-5 (Aldehyde dehydrogenase): implicated via orthology, IEA based on ALDH3A1 (Hsa)
- C01G5.5 (NADP-dependent oxidoreductase domain-containing protein): implicated via orthology, IEA based on AKR1B1 (Hsa)
- C07D8.6 (NADP-dependent oxidoreductase domain-containing protein): implicated via orthology, IEA based on AKR1B1 (Hsa)
- C56G3.2 (NADP-dependent oxidoreductase domain-containing protein): implicated via orthology, IEA based on AKR1B1 (Hsa)
- chil-11 (GH18 domain-containing protein): marker via orthology, IEA based on CHI3L1 (Hsa)
- chil-13 (GH18 domain-containing protein): marker via orthology, IEA based on CHI3L1 (Hsa)
- chil-15 (GH18 domain-containing protein): marker via orthology, IEA based on CHI3L1 (Hsa)
- chil-17 (GH18 domain-containing protein): marker via orthology, IEA based on CHI3L1 (Hsa)
- chil-18 (GH18 domain-containing protein): marker via orthology, IEA based on CHI3L1 (Hsa)
- chil-2 (GH18 domain-containing protein): marker via orthology, IEA based on CHI3L1 (Hsa)
- chil-23 (GH18 domain-containing protein): marker via orthology, IEA based on CHI3L1 (Hsa)
- chil-24 (GH18 domain-containing protein): marker via orthology, IEA based on CHI3L1 (Hsa)
- chil-8 (GH18 domain-containing protein): marker via orthology, IEA based on CHI3L1 (Hsa)
- cht-1 (putative endochitinase): marker via orthology, IEA based on CHI3L1 (Hsa)
- cyp-13A1 (Putative cytochrome P450 CYP13A1): implicated via orthology, IEA based on Tbxas1 (Rno)
- cyp-13A10 (Putative cytochrome P450 CYP13A10): implicated via orthology, IEA based on Tbxas1 (Rno)
- cyp-13A11 (Cytochrome P450): implicated via orthology, IEA based on Tbxas1 (Rno)
- cyp-13A12 (Cytochrome P450): implicated via orthology, IEA based on Tbxas1 (Rno)
- cyp-13A2 (Putative cytochrome P450 CYP13A2): implicated via orthology, IEA based on Tbxas1 (Rno)
- cyp-13A3 (Putative cytochrome P450 CYP13A3): implicated via orthology, IEA based on Tbxas1 (Rno)
- cyp-13A4 (Putative cytochrome P450 CYP13A4): implicated via orthology, IEA based on Tbxas1 (Rno)
- cyp-13A5 (Putative cytochrome P450 CYP13A5): implicated via orthology, IEA based on Tbxas1 (Rno)
- cyp-13A6 (Putative cytochrome P450 CYP13A6): implicated via orthology, IEA based on Tbxas1 (Rno)
- cyp-13A7 (Putative cytochrome P450 CYP13A7): implicated via orthology, IEA based on Tbxas1 (Rno)
- cyp-13A8 (Putative cytochrome P450 CYP13A8): implicated via orthology, IEA based on Tbxas1 (Rno)
- cyp-13B1 (Putative cytochrome P450 cyp-13B1): implicated via orthology, IEA based on Tbxas1 (Rno)
- cyp-13B2 (Cytochrome P450): implicated via orthology, IEA based on Tbxas1 (Rno)
- cyp-25A2 (Cytochrome P450): implicated via orthology, IEA based on Tbxas1 (Rno)
- daf-4 (Cell surface receptor daf-4;Serine/threonine-protein kinase receptor;receptor protein serine/threonine kinase): marker via orthology, IEA based on TGFBR2 (Hsa)
- egrh-1 (Early growth response factor homolog 1): marker via orthology, IEA based on EGR1 (Hsa)
- egrh-2 (C2H2-type domain-containing protein): marker via orthology, IEA based on EGR1 (Hsa)
- exc-15 (NADP-dependent oxidoreductase domain-containing protein): implicated via orthology, IEA based on AKR1B1 (Hsa)
- F11E6.8 (Protein kinase domain-containing protein;Serine-threonine/tyrosine-protein kinase catalytic domain-containing protein): marker via orthology, IEA based on MET (Hsa)
- F53F1.2 (NADP-dependent oxidoreductase domain-containing protein): implicated via orthology, IEA based on AKR1B1 (Hsa)
- gldi-2 (EGF-like domain-containing protein): implicated via orthology, IEA based on LDLR (Hsa)
- hosl-1 (Hormone-sensitive lipase): marker via orthology, IEA based on LIPE (Hsa) | implicated via orthology, IEA based on Lipe (Rno)
- hsp-60 (Chaperonin homolog Hsp-60, mitochondrial;Heat shock protein 60): implicated via orthology, IEA based on HSPD1 (Hsa)
- ifc-1 (Intermediate filament protein ifc-1): marker via orthology, IEA based on Lmna (Rno)
- ina-1 (Integrin alpha ina-1): marker via orthology, IEA based on Itga7 (Rno)
- K03B8.6 (uncharacterized protein): implicated via orthology, IEA based on MMP9 (Hsa), Mmp9 (Rno)
- kat-1 (Acetyl-CoA acetyltransferase homolog, mitochondrial): marker via orthology, IEA based on ACAT1 (Hsa)
- kpc-1 (Furin-like protease kpc-1): marker via orthology, IEA based on FURIN (Hsa)
- lev-9 (Protein lev-9): marker via orthology, IEA based on APOH (Hsa)
- lin-12 (lin-12/Notch intracellular domain): marker via orthology, IEA based on NOTCH4 (Hsa)
- lmn-1 (Lamin-1): marker via orthology, IEA based on Lmna (Rno)
- mec-6 (Mechanosensory abnormality protein 6): implicated via orthology, IEA based on PON1 (Hsa)
- ndk-1 (Nucleoside diphosphate kinase): marker via orthology, IEA based on NME2 (Hsa)
- nduf-6 (putative NADH dehydrogenase): marker via orthology, IEA based on Ndufs6-ps1 (Rno)
- plag-15 (PhosphoLipase A2 Group): implicated via orthology, IEA based on LCAT (Hsa)
- poml-2 (Arylesterase): implicated via orthology, IEA based on PON1 (Hsa)
- poml-3 (SMP-30/Gluconolactonase/LRE-like region domain-containing protein): implicated via orthology, IEA based on PON1 (Hsa)
- poml-4 (Arylesterase): implicated via orthology, IEA based on PON1 (Hsa)
- scav-1 (SCAVenger receptor (CD36 family) related): marker via orthology, IEA based on CD36 (Hsa)
- scav-2 (SCAVenger receptor (CD36 family) related): marker via orthology, IEA based on CD36 (Hsa)
- scav-3 (Sensory neuron membrane protein 2): marker via orthology, IEA based on CD36 (Hsa)
- scav-4 (SCAVenger receptor (CD36 family) related): marker via orthology, IEA based on CD36 (Hsa)
- scav-5 (SCAVenger receptor (CD36 family) related): marker via orthology, IEA based on CD36 (Hsa)
- scav-6 (SCAVenger receptor (CD36 family) related): marker via orthology, IEA based on CD36 (Hsa)
- sex-1 (Steroid hormone receptor family member cnr14): implicated via orthology, IEA based on Pparg (Rno)
- srp-8 (Serpin domain-containing protein): implicated via orthology, IEA based on SERPINA1 (Hsa)
- T02G5.7 (Acetyl-CoA C-acetyltransferase): marker via orthology, IEA based on ACAT1 (Hsa)
- ver-1 (Protein ver-1): marker via orthology, IEA based on KDR (Hsa), Kdr (Rno)
- ver-3 (Tyrosine-protein kinase receptor ver-3): marker via orthology, IEA based on KDR (Hsa), Kdr (Rno)
- ver-4 (Tyrosine-protein kinase receptor ver-4): marker via orthology, IEA based on KDR (Hsa), Kdr (Rno)
- Y105C5A.24 (Protein kinase domain-containing protein): implicated via orthology, IEA based on Map3k7 (Rno)
- Y39G8B.1 (NADP-dependent oxidoreductase domain-containing protein): implicated via orthology, IEA based on AKR1B1 (Hsa)
- Y39G8B.2 (NADP-dependent oxidoreductase domain-containing protein): implicated via orthology, IEA based on AKR1B1 (Hsa)
- ZC443.1 (NADP-dependent oxidoreductase domain-containing protein): implicated via orthology, IEA based on AKR1B1 (Hsa)
- zmp-2 (Matrix metalloproteinase-B): implicated via orthology, IEA based on Mmp9 (Rno)
- zmp-3 (Matrix metalloproteinase-C): implicated via orthology, IEA based on Mmp9 (Rno)
- zmp-5 (Peptidase metallopeptidase domain-containing protein): implicated via orthology, IEA based on MMP1 (Hsa), MMP12 (Hsa), MMP2 (Hsa), MMP3 (Hsa); IEA based on MMP13 (Hsa) | marker via orthology, IEA based on MMP14 (Hsa), Mmp14 (Rno)
- zmp-6 (Peptidase metallopeptidase domain-containing protein): implicated via orthology, IEA based on MMP13 (Hsa); IEA based on MMP3 (Hsa)
